Organism: Candidozyma auris
Source: Gene Ontology annotations
Aspect: molecular function
Evidence codes: IEA electronic annotation

Genes annotated directly (1):
- CJI97_003857: enables, IEA

GO term: pyruvate dehydrogenase (acetyl-transferring) activity
Catalysis of the reaction: N(6)-[(R)-lipoyl]-L-lysyl-[protein] + pyruvate + H+ = N(6)-[(R)-S(8)-acetyldihydrolipoyl]-L-lysyl-[protein] + CO2.
Identifier: GO:0004739
Synonyms: pyruvate dehydrogenase (lipoamide) activity
Parent terms: is a oxidoreductase activity, acting on the aldehyde or oxo group of donors, disulfide as acceptor
